Organism: Homo sapiens
Source: Harmonizome dataset TISSUES Text-mining Tissue Protein Expression Evidence Scores
Set type: tissue
Association: protein-tissue associations from automated text-mining of biomedical literature
Measurement: association by text-mining

Genes (61):
- PRR20C (proline rich 20C)
- PRR20E (proline rich 20E)
- ZMYND11 (zinc finger MYND-type containing 11)
- PRR20A (proline rich 20A)
- STK17A (serine/threonine kinase 17a)
- MYCT1 (MYC target 1)
- PFDN4 (prefoldin subunit 4)
- PPP2R2B (protein phosphatase 2 regulatory subunit Bbeta)
- PCDH17 (protocadherin 17)
- ASAP1 (ArfGAP with SH3 domain, ankyrin repeat and PH domain 1)
- HDAC6 (histone deacetylase 6)
- HTATIP2 (HIV-1 Tat interactive protein 2)
- SERPIND1 (serpin family D member 1)
- MIR19A (microRNA 19a)
- ZFX (zinc finger protein X-linked)
- PRP4K (pre-mRNA processing factor kinase PRP4K)
- TLK1 (tousled like kinase 1)
- STK4 (serine/threonine kinase 4)
- PCDH11Y (protocadherin 11 Y-linked)
- MAP4K5 (mitogen-activated protein kinase kinase kinase kinase 5)
- ZFY (zinc finger protein Y-linked)
- PRKD3 (protein kinase D3)
- PLK4 (polo like kinase 4)
- PCDH11X (protocadherin 11 X-linked)
- KRT13 (keratin 13)
- WIF1 (Wnt inhibitory factor 1)
- CRKL (CRK like proto-oncogene, adaptor protein)
- BIRC5 (baculoviral IAP repeat containing 5)
- AURKA (aurora kinase A)
- MMP2 (matrix metallopeptidase 2)
- GREM2 (gremlin 2, DAN family BMP antagonist)
- SFRP2 (secreted frizzled related protein 2)
- MARK2 (microtubule affinity regulating kinase 2)
- PTK7 (protein tyrosine kinase 7 (inactive))
- MMP9 (matrix metallopeptidase 9)
- ARHGEF1 (Rho guanine nucleotide exchange factor 1)
- DYRK1A (dual specificity tyrosine phosphorylation regulated kinase 1A)
- EPHA2 (EPH receptor A2)
- ATG7 (autophagy related 7)
- CDK2 (cyclin dependent kinase 2)
- TRAF3 (TNF receptor associated factor 3)
- GLI2 (GLI family zinc finger 2)
- SFRP1 (secreted frizzled related protein 1)
- SMO (smoothened, frizzled class receptor)
- AKT1 (AKT serine/threonine kinase 1)
- RUNX3 (RUNX family transcription factor 3)
- EWSR1 (EWS RNA binding protein 1)
- NOTCH1 (notch receptor 1)
- MAPK1 (mitogen-activated protein kinase 1)
- S100A4 (S100 calcium binding protein A4)
- STK11 (serine/threonine kinase 11)
- DKK1 (dickkopf Wnt signaling pathway inhibitor 1)
- CADM1 (cell adhesion molecule 1)
- CD24 (CD24 molecule)
- CCND1 (cyclin D1)
- CASP3 (caspase 3)
- STAT3 (signal transducer and activator of transcription 3)
- TGFBR2 (transforming growth factor beta receptor 2)
- KRT5 (keratin 5)
- TP53 (tumor protein p53)
- CXCR4 (C-X-C motif chemokine receptor 4)

Set: laryngeal squamous cell carcinoma cell
